Organism: Homo sapiens
Source: Enrichr library Tabula Sapiens
Set type: marker genes of a cell type
Resource: https://tabula-sapiens-portal.ds.czbiohub.org/

Genes (100):
SRRM2 RPS19 GSTP1 APOA4 DDX5 DEFA6 ATF3 RPL11 MT-ND4L HSPD1 APOA1 HSPA1B RPS9 FOS JCHAIN COX5B MT1X HSP90AA1 AHNAK VMP1 TMPRSS15 ACTG1 RPS15 PRSS2 MT-CYB
TPT1 PTGR1 MT1H DEFA5 PIGR MT-ND1 ALDOB UBB PHGR1 JUN HSPA1A GOLGA4 RPL41 MT1G RPS18 ID1 B2M SMIM24 MT1E MT-ND6 AKR1C3 FABP2 SGK1 RPL28 MT-CO2
MT-ND3 MT-ND4 CBR1 REG3A SLC4A7 SLC5A1 MT2A CYB5A PDK4 PCK1 MT-ATP8 IER2 ANPEP KRT19 FTH1 TSPAN8 APOC3 MT-ND2 SLC15A1 ADIRF FOSB SLC25A37 CDHR5 MT-CO3 MT-ND5
S100A6 SQSTM1 CYP3A5 KLF6 CYP3A4 CLDN4 SLC20A1 COX4I1 MT-CO1 CALM1 HSPE1 HSPA8 ATP5F1D MYL6 HNRNPA2B1 MT-ATP6 FTL JUND ELF3 APOB SLC26A3 FABP1 EIF1 ARGLU1 H3-3B

Gene set: Small Intestine-mature Enterocyte
